regulation of lymphocyte differentiation
Macaca mulatta, Gene Ontology annotations

Any process that modulates the frequency, rate or extent of lymphocyte differentiation.

Identifier: GO:0045619
Parent terms: is a regulation of lymphocyte activation; is a regulation of leukocyte differentiation
Regulates: regulates lymphocyte differentiation
Child terms with annotated genes: regulation of natural killer cell differentiation (5); regulation of B cell differentiation (17); regulation of T cell differentiation (85); negative regulation of lymphocyte differentiation (30); positive regulation of lymphocyte differentiation (66)
Aspect: biological process
Evidence codes: IEA electronic annotation

Genes annotated directly (1):
- IKZF3 (IKAROS family zinc finger 3): involved in, IEA

Further genes annotated to more specific terms (101):
ABL1, AMBRA1, ANXA1, AP3B1, ASCL2, ATP11C, AXL, BCL6, BMP4, BRD2, CBFB, CCR2, CD46, CD69, CLPTM1, CRTAM, CTLA4, DDRGK1, DUSP10, EP300, FANCA, FCRL3, FOXJ1, FOXN1, FOXO3,
FOXP3, GAS6, GATA3, GLI3, IFNB1, IFNL1, IHH, IL18, IL2, IL23A, IL27, IL36B, IL4, IL4I1, INPP5D, IRF1, KAT5, KCNK18, KLHL25, LAG3, LOXL3, MALT1, MAMU-DRA, MDK, MMP14,
NCKAP1L, NFAM1, NKAP, NLRP3, NXPE3, OPA1, PCID2, PCK1, PIK3R6, PRDM1, PRELID1, PRKCZ, PRKDC, RAG1, RARA, RASGRP1, RC3H1, RC3H2, RHOA, RHOH, RUNX3, SART1, SFRP1, SHH, SMAD7,
SOCS1, SOCS5, SOX13, SOX4, SPI1, STAT5A, SYK, TAPBPL, TBX21, TGFB1, TLR9, TMEM131L, TNFSF9, TOX, VNN1, VSIR, XBP1, ZAP70, ZBTB1, ZBTB16, ZBTB7B, ZC3H12A, ZC3H8, ZFP36L1, ZFP36L2,
ZMIZ1
